antithrombin III deficiency
Drosophila melanogaster, Alliance of Genome Resources disease annotations

A thrombophilia that is characterized by the tendency to form clots in the veins.

Identifier: DOID:3755
Synonyms: antithrombin 3 deficiencies; Antithrombin 3 Deficiency; ANTITHROMBIN DEFICIENCY; Antithrombin III Deficiencies; AT3D; AT III deficiency
Parent terms: is a autosomal dominant disease; is a autosomal recessive disease; is a thrombophilia; is a blood protein disease; is a Inherited Blood Coagulation Disease
Evidence codes: IEA electronic annotation

Associated genes (14):
- Spn28Db (Serpin 28Db): implicated via orthology, IEA based on SERPINC1 (Hsa); IEA based on SERPINC1 (Hsa), Serpinc1 (Mmu)
- nec (necrotic): implicated via orthology, IEA based on SERPINC1 (Hsa), Serpinc1 (Mmu); IEA based on SERPINC1 (Hsa)
- Spn38F (Serpin 38F): implicated via orthology, IEA based on SERPINC1 (Hsa)
- Spn42Dd (Serpin 42Dd): implicated via orthology, IEA based on SERPINC1 (Hsa)
- Spn28F (Serpin 28F): implicated via orthology, IEA based on SERPINC1 (Hsa)
- Spn53F (Serpin 53F): implicated via orthology, IEA based on SERPINC1 (Hsa)
- Spn27A (Serpin 27A): implicated via orthology, IEA based on SERPINC1 (Hsa); IEA based on SERPINC1 (Hsa), Serpinc1 (Mmu)
- Spn28Da (Serpin 28Da): implicated via orthology, IEA based on SERPINC1 (Hsa)
- Spn31A (Serpin 31A): implicated via orthology, IEA based on SERPINC1 (Hsa); IEA based on SERPINC1 (Hsa), Serpinc1 (Mmu)
- Spn43Aa (Serpin 43Aa): implicated via orthology, IEA based on SERPINC1 (Hsa), Serpinc1 (Mmu); IEA based on SERPINC1 (Hsa)
- Spn88Ea (Serpin 88Ea): implicated via orthology, IEA based on SERPINC1 (Hsa); IEA based on SERPINC1 (Hsa), Serpinc1 (Mmu)
- Spn28B (Serpin 28B): implicated via orthology, IEA based on SERPINC1 (Hsa)
- Spn88Eb (Serpin 88Eb): implicated via orthology, IEA based on SERPINC1 (Hsa); IEA based on SERPINC1 (Hsa), Serpinc1 (Mmu)
- Spn47C (Serpin 47C): implicated via orthology, IEA based on SERPINC1 (Hsa), Serpinc1 (Mmu); IEA based on SERPINC1 (Hsa)
